Organism: Mus musculus
Source: Gene Ontology annotations
Aspect: biological process
Evidence codes: IBA biological aspect of ancestor; IEA electronic annotation; ISO sequence orthology; ISS sequence or structural similarity

Genes annotated directly (1):
- Mepce (methylphosphate capping enzyme): involved in, ISS; IBA; IEA; ISO

Further genes annotated to more specific terms (6):
Dkc1 Larp7 Mettl16 Mettl4 Nhp2 Nop10

GO term: snRNA modification
The covalent alteration of one or more nucleotides within snRNA, resulting in a change in the properties of the snRNA.
Identifier: GO:0040031
Parent terms: is a RNA modification; is a snRNA processing
Child terms with annotated genes: snRNA pseudouridine synthesis (3); snRNA methylation (1); snRNA (adenine-N6)-methylation (2)
